Organism: Homo sapiens
Source: Harmonizome dataset GeneRIF Biological Term Annotations
Set type: biological term
Association: gene-biological term associations from literature-supported statements describing functions of genes
Measurement: association by literature curation

Genes (211):
ABCA1, ABCB1, ABCC11, ABCC8, ACE, ACTN3, ADD1, ADD3, ADH1B, ADH4, ADIPOQ, ADORA2A, ADRA2A, ADRB1, ADRB2, AGT, AGTR1, AIRE, AKAP5, ALDH2, ANGPTL4, APOA1, APOA2, APOA5, APOB,
APOE, ARMS2, ATG16L1, BDKRB2, BDNF, BIRC5, BRCA1, BRCA2, C5, CACNA1C, CAV1, CBS, CCL2, CCN1, CCR5, CDH1, CDKN2B-AS1, CETP, CFH, CFHR1, CFHR3, CFTR, CHIT1, CHRNA4, CLCA1,
CLOCK, CNGA3, CNGB3, CNR2, CNTNAP2, COL1A1, COMT, CPB2, CRHR1, CRYAA, CYP1A1, CYP2A6, CYP2C19, CYP2D6, CYP2E1, CYP3A4, CYP3A5, DBH, DISC1, DNMT3A, DRD3, DRD4, DTNBP1, EDN1, EPHX2,
EPO, ERCC2, ESR1, ESR2, F2, F2RL3, F5, FAAH, FADS1, FADS2, FADS3, FCGR3A, FGB, FGFR4, FPGS, FTL, FTO, G6PC2, G6PD, GAD1, GGH, GH1, GHR, GHRL, GJB2,
GNAS, GNAT2, GNB3, GP6, GRIK1, GRIN1, GSK3B, GSTP1, H19, HBA1, HBA2, HFE, HIF1A, HLA-DQB1, HLA-DRB3, HLA-G, HOXB13, HP, HTR2A, IFITM3, IFNG, IFNL3, IL10, IL1B, IL1R1,
IL1RN, IL4, IL4R, IL6, IL6R, INS, ITGB3, KCTD10, KRT8, LPL, MBL2, MDM2, MEFV, MIR146A, MMAB, MMP9, MTHFR, MTR, MTRR, MVK, MYBPC3, NEWENTRY, NOD2, NOS1AP, NOS3,
NOTCH3, NRG1, ODC1, OGG1, OPRM1, P2RY1, PARP1, PDE6C, PEAR1, PGM1, PIK3CB, PLEKHG4, PON1, PPARA, PPARG, PRF1, PRKN, PRL, PRNP, PTGS1, PTPN1, RECK, RHD, RLBP1, SCGB1A1,
SEC23B, SERPINA1, SERPINE1, SGTA, SLC26A4, SLC6A3, SLC6A4, SMARCA2, SOD2, SOST, SPP1, SREBF1, STAT4, STS, TAP2, TF, TGFB1, THBS1, TNF, TNFRSF11B, TP53, TPH2, TPO, TRAF1, TREM2,
TSHR, TYMS, UGT1A1, UMOD, VCAM1, VDR, VEGFA, VHL, VKORC1, XPC, XRCC1

Gene set: homozygotes
